# Dihydroergotamine methanesulfonate

Organism: Homo sapiens
Source: DSigDB
Evidence: PubChem bioassay activity

Targets (5):
- DRD3 (dopamine receptor D3)
- DRD1 (dopamine receptor D1)
- TDP1 (tyrosyl-DNA phosphodiesterase 1): Potency 18.3564 uM
- FASN (fatty acid synthase): IC50 9.27 uM; IC50 15.6 uM
- HTR5A (5-hydroxytryptamine receptor 5A)
